# GACUUCU

Organism: Mus musculus
Source: miEAA, miRBase Seed family mature

microRNAs (1):
mmu-miR-7079-3p
